Relations of Homo sapiens DNHD1 in MSigDB transcription factor motif sets, through Pathway Commons

DNHD1 has its expression controlled by CBFA2T2; CBFA2T3; KLF12; MYOD1; MYOG; REPIN1; RUNX1; TCF3; UBP1.